NFYA (nuclear transcription factor Y subunit alpha)
Homo sapiens, ChEA3 tissue library, skin

Content: genes co-expressed with the factor in samples of this tissue

Co-expressed genes (300):
HNRNPK, CANX, NUP153, FAM91A1, NEMP1, ZNF664, SRSF1, HNRNPA3, NUCKS1, ZBED4, PLK4, NUDT21, FIGNL1, KHDRBS1, NUS1, HS2ST1, YWHAG, MDC1, OPA1, RB1, SERBP1, STT3B, CSDE1, ANP32A, NUP160,
RBM12, MARK1, PTP4A1, G3BP2, XPO1, RBM27, CCNJ, XPR1, DEK, FAM199X, VAPB, MTPN, HNRNPH3, LBR, NRAS, PAPOLA, KLHL2, XPO4, SRPK1, CRKL, TMEM31, TUBGCP3, DSG2, RP11-470B22.1, U2SURP,
HMGN1, FAR1, KLHL31, HNRNPR, RP11-562I5.1, TCEA1, TOPBP1, LUC7L2, KLRF1, SMARCA5, CTB-179I1.1, SMC1A, ZNF24, SCYL2, PROSER1, GLCE, AGPS, MIB1, PLS1, TAS2R6P, RPRD1A, UBQLN1, UBE3A, HOMER1, RFC3,
CDC7, ZNF507, HNRNPA1, JADE3, CMTM4, CKAP5, CLDN12, CSTF2T, FMNL2, SMG7, SYNCRIP, FBXW11, SLC25A36, MCMBP, API5, GSK3B, CERS6, PDE7A, RP11-250H24.2, UBTD2, CTCF, DCAF17, HNRNPU, PHF6, RP5-862P8.2,
CNOT6, RAD23B, UBE2K, RALGAPB, GS1-542M4.3, SEC23B, OTUD4, JAG1, PCDHAC2, RPRD1B, ARHGAP19, SCAF4, ATRN, AUTS2, FZD6, RRN3, ILF3, FUBP3, PPP4R2, NCKAP1, SFPQ, NUP50, JPH1, ZRANB2, HK2,
RFX7, HNRNPD, GTF2A1, CSNK2A1, TFAM, SAP130, KIF11, PTPN12, TOP1, MEX3C, MZT1, ATP7B, TNPO1, NDC1, YES1, MAD2L1, PNN, PPP3R1, TAF4, OSBPL8, UBA2, POLA1, PKIA, USP12, PCDH20,
MED14, SLITRK6, RP11-684B2.3, GS1-165B14.2, DLG1, TMPO, KIF2A, CAMSAP2, MKNK2P1, CHTOP, CCNI, SMIM13, HAUS6, ALDH7A1P3, RP11-478C6.6, ZFP91, KIF5B, SMIM15, SCAF8, PTPN11, MAP2K1, SASS6, RMP64, SPIN4, DEPDC1,
YWHAZ, E2F3, CPSF6, PAXBP1, PLEKHA8, LEMD3, CNOT11, GPR27, OCRL, NUP133, B4GALT6, NUP58, PPP4R3B, LRPPRC, TOMM20, TPD52, CEP85, CRISPLD1, DLAT, GPBP1L1, PANK3, NUP205, RP1-191J18.65, NUP107, ERMP1,
YTHDF3, SPCS3, NAA50, IPO7, TMED10, RUMY2, CD2AP, CLYBL, PNRC2, BCOR, GALNT1, SLC25A24, MAPRE1, OR2C3, AP1G1, AK3P2, STAP1, EMC1, AP1AR, DEPDC1B, SLC6A15, ASXL2, CPOX, ADSS2, MEX3A,
ERRFI1, DHX9, PUM1, RFXAP, URI1, LNX2, THAP12, NUSAP1, EXOC5, BCL9, KCTD3, TSLP, CTAGE3P, CSE1L, KPNA1, TASOR2, HMMR, CCNA2, TOX3, NCAPG2, TOP2B, LMNB1, STK26, HSPA13, AKAP11,
OSBPL11, AFDN, ITGA6, SMARCC1, LYPLA1, E2F7, ATXN7L3B, MIS12, XPO5, PDS5A, UBP1, TCERG1, MAN2A1, MIER3, TM9SF3, CBX3, FUBP1, NUFIP2, ACTR2, ZNF711, EIF4G2, CCDC47, DDX21, B3GNT5, EIF3A,
NAP1L1, NSD2, BTBD3, CDK1, CAND1, NSD3, ZBTB33, ZBTB39, AHCTF1, RAD51AP1, RNF138, PLS3, RBM12B, COL4A5, JPT2, SMC4, IQGAP1, NUCLEOLIN, HDAC2, DHX15, TAF15, PHF8, STRN, ADAM17, LMBR1
